Organism: Homo sapiens
Source: Gene Ontology annotations
Aspect: cellular component
Evidence codes: IDA direct assay; IEA electronic annotation; ISS sequence or structural similarity

Genes annotated directly (6):
- HSP90AA1 (heat shock protein 90 alpha family class A member 1): located in, IEA
- PPP3R2 (protein phosphatase 3 regulatory subunit B, beta): located in, IEA
- IRGC (immunity related GTPase cinema): located in, IDA PMID:37195149
- SPATA33 (spermatogenesis associated 33): located in, ISS; IEA
- AK2 (adenylate kinase 2): located in, IEA
- GK2 (glycerol kinase 2): located in, ISS; IEA

GO term: sperm mitochondrial sheath
The tightly packed helical sheath of ATP-producing mitochondria restricted to the midpiece of the sperm flagellum.
Identifier: GO:0097226
Parent terms: is a cellular anatomical structure; part of sperm midpiece
